Organism: Danio rerio
Source: Alliance of Genome Resources disease annotations
Evidence codes: IEA electronic annotation

Associated genes (1):
- coq6 (coenzyme Q6 monooxygenase): implicated via orthology, IEA based on COQ6 (Hsa), COQ6 (Sce), Coq6 (Dme)

Disease: primary coenzyme Q10 deficiency 6
A primary coenzyme Q10 deficiency that has material basis in an autosomal recessive mutation of the COQ6 gene on chromosome 14q24.3.
Identifier: DOID:0070243
Synonyms: COQ10D6; COQ6-RELATED CONDITION; familial steroid-resistant nephrotic syndrome with sensorineural deafness
Parent terms: is a coenzyme Q10 deficiency disease
